Organism: Mus musculus
Source: MSigDB 2026.2.Mm, Mammalian Phenotype Ontology

Members (35):
Nr2f6, Rasd1, Vgf, Cry2, Rab3a, Fbxl3, Ncam1, Csnk1e, Adcyap1, Clock, Ciart, Rgs16, Dbp, Nono, Pou4f2, Ncor1, Ankfn1, Zfhx3, Vip, Csnk1d, Syt10, Impa1, Per2, Gpr176, Per3,
Atp1a3, Fyn, Opn4, Maged1, Nr1d1, Per1, Cry1, Adcyap1r1, Usp2, Fbxl21

Gene set: MP_ABNORMAL_CIRCADIAN_BEHAVIOR_PERIOD
any change in the cycle length of a behavior expressed when exposed to constant conditions without temporal cues
Exact source: MP:0020468
